PMC8755441-main.nxml--IRF3 KO IRF3
Homo sapiens, Enrichr library Rummagene transcription factors

Study: PMC8755441
Set type: gene sets mined from supplementary tables of open-access papers
Resource: https://rummagene.com/

Genes (30):
AMFR C3 CERS4 CLDN1 CSRP2 DES ERGIC1 EXOC6 FBXO28 IFIT3 IFNAR1 IL6ST INO80E ISG15 LOXL4 LRRC8A MADD MATN3 NUDT12 OAS1 OAS2 PCBP3 PTPRC SYNPO2 TBPL1
TNFAIP2 VGLL2 XAF1 ZBTB14 ZC3H8
